HBZ (hemoglobin subunit zeta)
Homo sapiens, GTRD 20.06

Method: at least one ChIP-seq meta-cluster of the factor in the promoter, -1000 to +100 bp from the transcription start site

Bound genes (1476):
ABCA13 ABCA15P ABCA6 ABCB9 ABCG1 AC004223.2 AC004594.1 AC004637.1 AC004825.2 AC004869.2 AC004870.2 AC005307.1 AC005537.1 AC005828.4 AC005899.3 AC005972.1 AC005972.3 AC006458.1 AC006581.1 AC006974.1 AC007950.2 AC007953.1 AC008277.1 AC008280.3 AC009120.5
AC011995.1 AC012103.1 AC012358.3 AC013553.3 AC015819.2 AC016027.3 AC016737.1 AC016831.1 AC021785.1 AC022201.2 AC022509.4 AC022916.1 AC023469.2 AC023906.2 AC024075.2 AC025465.2 AC027338.2 AC037486.1 AC048341.2 AC068196.1 AC073389.1 AC074237.1 AC078889.1 AC079075.1 AC079148.1
AC079248.1 AC084882.1 AC087190.2 AC087222.1 AC087477.5 AC090044.1 AC092120.1 AC092125.1 AC092168.2 AC092802.2 AC093010.2 AC093158.1 AC093512.1 AC093607.1 AC093865.1 AC096543.2 AC099541.1 AC100781.1 AC103563.2 AC104640.1 AC105177.1 AC107884.2 AC108676.1 AC109460.4 AC115622.1
AC117386.2 AC123595.2 AC123786.1 AC130456.5 AC135048.3 AC135782.2 AC139530.3 AC233976.1 ACAP1 ACMSD ACOXL ACOXL-AS1 ACSS2 ACTA2 ACTRT1 ADAMTS7P4 ADGRG7 ADSS1 AF107885.2 AFAP1L1 AFDN AGBL2 AHCYP2 AHI1 AIM2
AJ239322.2 AKAP11 AKAP2 AKAP5 AKAP7 AKAP9 AKTIP AL035658.1 AL118505.1 AL133410.2 AL136531.1 AL157392.4 AL160004.1 AL161729.1 AL353651.1 AL353743.2 AL354760.1 AL355076.2 AL355297.3 AL355306.2 AL355581.1 AL356753.1 AL358933.1 AL359258.2 AL359745.1
AL359880.1 AL391095.3 AL391261.4 AL450344.2 AL451047.1 AL645608.8 ALAS1 ALAS2 ALDH1A2 ALDH6A1 ALDOA ALG3 AMPD3 AMZ2P1 ANAPC16 ANK3 ANKIB1 ANKRD13C ANKRD13C-DT ANKRD28 ANKRD55-AS1 ANO3 ANP32E ANTXR2 ANXA6
AOC1 AP000894.4 AP001595.1 AP002008.1 AP003049.2 AP003472.2 AP003715.1 AP1M1 AP1S2 AP2B1 AP3M2 AP5B1 APLF APPL1 AQP3 ARFGEF2 ARGFX ARHGAP24 ARHGAP31-AS1 ARHGAP45 ARHGEF12 ARID1B ARL14EPL ARL6IP5 ARMC9
ARNT2 ARPP19 ARRDC3-AS1 ARSB ARSG ASPH ASS1P12 ATAD2B ATF7-NPFF ATG13 ATG16L1 ATG4A ATG5 ATG7 ATIC ATP13A4 ATP1A1-AS1 ATP23 ATP2C1 ATP5PBP1 ATP6V0D2 ATP6V1B1 ATP8B4 ATPAF1 ATXN2
ATXN7L1 AZI2 AZIN1 B3GNT4 B4GALT7 BAG1 BAG6 BAZ2B BBC3 BCAP29 BCL2L1 BCL3 BEST3 BFSP1 BIN1 BLTP1 BLTP2 BPNT2P1 BRF1 BRWD1 BTC BTRC BUD13 C12orf75-AS1 C12orf76
C2orf92 C3orf18 C3orf49 C3orf85 CA5BP1 CAB39 CACNA1A CACNA2D4 CADM1 CALD1 CAMTA2 CAPN8 CAPRIN2 CAPZA2 CASP6 CATSPERB CBLB CBX5 CCDC102B CCDC107 CCDC25 CCL3 CCL5 CCM2 CCNT1
CCR5 CCR7 CD160 CD163L1 CD48 CD59 CD69 CD70 CD83 CD86 CD96 CDC14B CDC37 CDC42BPB CDC42SE2 CDH26 CDH8 CDHR2 CDK2AP1 CDK5RAP2 CDKAL1 CEBPZOS CEDORA CENPF CENPI
CENPK CENPN CENPO CEP57 CEP72 CFAP107 CFAP221 CFDP1 CFLAR CFTR CHD8 CHI3L2 CHODL CHRM3 CHRM3-AS2 CHSY1 CIBAR1 CIITA CIP2A CIROZ CISH CLASP1 CLDN12 CLDN14-AS1 CLDN4
CLDND1 CLDND1-AS1 CLEC16A CLEC1B CLEC2D CLIC5 CLIP4 CLMP CLTC CLU CNPPD1 CNR1 CNTD1 CNTN1 CNTN3 COG2 COG3 COL4A1 COL4A5 COL6A5 COLGALT2 COMMD2 COMMD6 COX11 CPAMD8
CPD CPEB4 CPT2 CRADD CREB1 CREBZF CRK CRYGGP CRYM CRYZL1 CSF1R CSF2 CSF2RA CSK CSTF2T CTBP2P7 CTBS CTNNA1 CTNNBL1 CTSH CUL9 CWC27 CXADRP3 CXCL10 CXCR1
CYP1B1-AS1 CYP2R1 CYTH1 CYTIP DAAM1 DAB2IP DCAF8 DCAF8-DT DDHD1 DDHD1-DT DDR2 DDX24 DDX50 DEFB128 DEMA1 DENND2D DEPTOR DGKD DGUOK DHRS4-AS1 DHRS4L2 DHX32 DHX33 DHX36 DIAPH3
DIO2-AS1 DKK4 DLD DLEU1-AS1 DMAC2L DNAH14 DNAH7 DNAH8 DNAJB4 DNAJC18 DOCK10 DOCK7 DONSON DPEP1 DPH5-DT DPP3 DPP8 DPPA3P7 DPPA3P9 DPT DST DTNA-AS1 DTNB DTX4 DUS4L
DZIP3 ECE2 EDRF1 EEF1A1P23 EEF1GP4 EFTUD2 EGR2 EIF2A EIF2S3 EIF4E ELMOD3 EML2 EMP1 EMP3 ENO3 ENSG00000105694 ENSG00000122043 ENSG00000133961 ENSG00000139323 ENSG00000149557 ENSG00000150526 ENSG00000151067 ENSG00000175779 ENSG00000178457 ENSG00000184220
ENSG00000187103 ENSG00000187172 ENSG00000188460 ENSG00000188646 ENSG00000196085 ENSG00000196605 ENSG00000204055 ENSG00000204787 ENSG00000206120 ENSG00000206144 ENSG00000212769 ENSG00000214195 ENSG00000214900 ENSG00000217495 ENSG00000217801 ENSG00000222343 ENSG00000223513 ENSG00000223599 ENSG00000223984 ENSG00000224100 ENSG00000224157 ENSG00000225473 ENSG00000225760 ENSG00000225806 ENSG00000225879
ENSG00000226043 ENSG00000226205 ENSG00000226212 ENSG00000226441 ENSG00000226604 ENSG00000227028 ENSG00000227036 ENSG00000227371 ENSG00000227505 ENSG00000228144 ENSG00000228624 ENSG00000229938 ENSG00000230104 ENSG00000230284 ENSG00000230385 ENSG00000230500 ENSG00000231296 ENSG00000231722 ENSG00000231822 ENSG00000232080 ENSG00000232242 ENSG00000232334 ENSG00000232378 ENSG00000232750 ENSG00000232788
ENSG00000233367 ENSG00000233644 ENSG00000233684 ENSG00000233860 ENSG00000234036 ENSG00000234142 ENSG00000234663 ENSG00000234999 ENSG00000235151 ENSG00000236318 ENSG00000236420 ENSG00000236591 ENSG00000236714 ENSG00000237298 ENSG00000237666 ENSG00000237722 ENSG00000237810 ENSG00000237945 ENSG00000238141 ENSG00000239552 ENSG00000239899 ENSG00000240048 ENSG00000243388 ENSG00000244461 ENSG00000248092
ENSG00000248538 ENSG00000248708 ENSG00000248854 ENSG00000249004 ENSG00000249028 ENSG00000249312 ENSG00000249332 ENSG00000249372 ENSG00000249673 ENSG00000249838 ENSG00000251003 ENSG00000251050 ENSG00000251111 ENSG00000251301 ENSG00000253271 ENSG00000253320 ENSG00000254086 ENSG00000254120 ENSG00000254979 ENSG00000255159 ENSG00000255311 ENSG00000255515 ENSG00000255517 ENSG00000255639 ENSG00000255968
ENSG00000256128 ENSG00000256594 ENSG00000256837 ENSG00000256843 ENSG00000257666 ENSG00000257820 ENSG00000257986 ENSG00000258082 ENSG00000258142 ENSG00000258352 ENSG00000258624 ENSG00000258895 ENSG00000258989 ENSG00000259136 ENSG00000259522 ENSG00000259709 ENSG00000260031 ENSG00000260475 ENSG00000260828 ENSG00000260905 ENSG00000261054 ENSG00000262147 ENSG00000262691 ENSG00000263884 ENSG00000264176
ENSG00000266289 ENSG00000266913 ENSG00000267452 ENSG00000267708 ENSG00000267764 ENSG00000269188 ENSG00000269787 ENSG00000269945 ENSG00000270332 ENSG00000270409 ENSG00000270413 ENSG00000270423 ENSG00000270745 ENSG00000271240 ENSG00000271361 ENSG00000271538 ENSG00000273217 ENSG00000273272 ENSG00000273299 ENSG00000273904 ENSG00000274006 ENSG00000274075 ENSG00000275163 ENSG00000275348 ENSG00000275693
ENSG00000276208 ENSG00000276332 ENSG00000277188 ENSG00000277460 ENSG00000278026 ENSG00000278684 ENSG00000278862 ENSG00000278963 ENSG00000279164 ENSG00000279173 ENSG00000279332 ENSG00000279344 ENSG00000279465 ENSG00000279530 ENSG00000279584 ENSG00000279620 ENSG00000279683 ENSG00000279917 ENSG00000280050 ENSG00000280326 ENSG00000281781 ENSG00000282111 ENSG00000282978 ENSG00000283143 ENSG00000283221
ENSG00000283245 ENSG00000283445 ENTPD6 ENTR1 EPB41L2 EPHA4 EPHX4 ERCC5 ERICH3 ESCO2 ESRRG ETNPPL ETS1-AS1 ETV1 EVA1A-AS EXOC4 EXOSC10 EZH1 F13B FABP5P5 FABP9 FAIM FAM107B FAM149B1P1 FAM161B
FAM217B FAS FBN1 FBRS FBXO27 FBXO38 FBXO48 FGD2 FGF12-AS3 FGF14 FHIT FHOD3 FILIP1 FIRRM FKBP1A FLI1 FLJ46284 FMO5 FN1 FNIP1 FOCAD FOLH1B FRG1HP FRS2 FTCD
FUBP3 FXYD5 FYTTD1 GALNT13 GALNT5 GAR1-DT GART GBA1 GC GCK GCNT1 GDE1 GEMIN8 GFPT2 GINS4 GLB1 GLUL GNAS GON4L GOSR2 GPBP1L1 GPHRA GPNMB GPR107 GPR15
GPR171 GPR183 GRAMD1A GRB10 GREB1 GREB1L GRIN2A GSAP GSN GSTA4 GSTO2 GSTP1 GSX1 GTF2E2 GULP1 GYG1 H2BC7 H2BC8 H3C11 H4C16 H4C5 H6PD HARS2 HCFC1-AS1 HDAC9
HDLBP HECTD1 HECW2 HESX1 HEY2-AS1 HIF1A HIVEP1 HIVEP3 HLA-A HLA-DQA1 HMGB1 HMGB1P32 HMGB3P26 HNRNPA1 HOMER1 HOOK2 HOXB3 HOXC13-AS HPS4 HRH1 HSD17B7 HSP90AB2P HTR3D HTR5A HTT
IFT27 IFT46 IFT88 IGF2BP3 IGHV3-64D IGLV3-22 IKZF1 IKZF2 IL17F IL1R2 IL23R IL2RA IL6ST ING3 INSIG1 INTS4 INTS6 INTU IPO4 IQCC IQCF5 IRAK1BP1 ISL2 ITFG2 ITGAL
ITGB4 ITIH5 ITPK1 JCAD JMY KBTBD2 KCNC2 KCNE3 KCNMB3 KCNQ5 KCTD11 KCTD3 KCTD4 KDM2B KIAA1217 KIF16B KLC4 KMT2A KNG1 KNL1 KPNA4 KRT18P24 KSR1 KTI12 LACTB
LAMTOR5-AS1 LARP4 LATS1 LCN10 LGALS12 LILRA1 LILRA2 LIMA1 LIMK1 LIN52 LINC00184 LINC00222 LINC00533 LINC00564 LINC00682 LINC01014 LINC01102 LINC01111 LINC01132 LINC01152 LINC01179 LINC01180 LINC01262 LINC01270 LINC01271
LINC01304 LINC01366 LINC01392 LINC01433 LINC01485 LINC01585 LINC01605 LINC01619 LINC01846 LINC02052 LINC02099 LINC02195 LINC02274 LINC02324 LINC02325 LINC02345 LINC02392 LINC02458 LINC02480 LINC02526 LINC02541 LINC02546 LINC02579 LINC02583 LINC02755
LINC02901 LINC02954 LINC02997 LINC03110 LINGO2 LMNA LNCATV LNX1-AS1 LOC100131496 LOC100132834 LOC100287840 LOC100419058 LOC100419154 LOC100420576 LOC100421259 LOC100421651 LOC100422274 LOC100422334 LOC100505774 LOC100533622 LOC100652833 LOC101927588 LOC102723413 LOC102723701 LOC102723878
LOC105369728 LOC105370777 LOC105370787 LOC105371734 LOC105375448 LOC105375977 LOC124900264 LOC124900375 LOC124900525 LOC124902062 LOC124902078 LOC124903956 LOC124904669 LOC124904983 LOC124904986 LOC124905258 LOC124906209 LOC124906348 LOC389602 LOC441239 LONRF1 LOXL3 LRIG3 LRRC63 LRRCC1
LRRFIP2 LSM14A LSM3 LSMEM1 LTBP1 LUCAT1 LYRM9 LZIC LZTFL1 MACF1 MACO1 MAP1S MAP2K3 MAP3K4 MAP3K6 MAP3K7CL MAP3K8 MAP4K2 MAP4K3-DT MAPK6 MAPKAPK3 MAPRE2 MARK2 MBD3 MBIP
MBP MCCC2 MCFD2 MCM9 MCPH1 MDM2 MECR MED12L MEF2C MEIS1 MEIS1-AS2 MEIS2 Metazoa_SRP METTL18 METTL21A MFSD1 MFSD11 MGME1 MICU2 MIGA1 MINCR MINDY1 MIPEP MIR1296 MIR1321
MIR1471 MIR153-2 MIR155HG MIR196A1 MIR298 MIR3668 MIR3926-2 MIR3945 MIR4256 MIR4269 MIR4423 MIR4439 MIR4801 MIR607 MIR6083 MIR7848 MIR99AHG MIRLET7I MLYCD MMP8 MOB3B MON2 MPO MPP7 MPPE1
MPRIP MRPL1 MRPL3 MRPL42P3 MRPL46 MRPS31P1 MRPS36P3 MRPS36P5 MSANTD3 MSC-AS1 MSH2 MSH4 MTATP6P29 MTCO1P14 MTCO3P29 MTHFD1 MTIF2 MTMR14 MTND2P7 MUC19 MYEOV MYH9 MYO16 MYO1B MYO1D
MYOF NACC1 NADK NAMPTP2 NAP1L4 NBAS NCAPD2 NCEH1 NDUFA9 NDUFB5 NDUFS1 NDUFV2 NEDD4 NEIL3 NEK6 NELFB NELFCD NEMP2 NEMP2-DT NFATC2 NFATC3 NFXL1 NGEF NIBAN2 NINJ2
NIPAL2 NME7 NMI NMNAT1 NPAS2 NPFF NR2C1 NR2C2 NRBP1 NRIP1 NRP1 NRXN3 NSRP1 NT5DC3 NUBPL NUCB2 NUF2 NUP214 NUP37 NUP43 NXF4 NXPE1 NXT1 ODF2L OLR1
OPRM1 OR2G6 OR2M7 OR3B1P OR4A43P OR4C16 OR4C50P OR4P4 OR51A2 OR51K1P OR51M1 OR5AR1 OR7E85BP OR7E90P ORMDL1 OSBPL6 OTOGL OTP OTUB2 OTUD5 OTUD7B P2RY1 P4HA1 P4HB PABPC1
PALLD PALS2 PAN3 PARK7 PBX1 PCBP1-AS1 PCDHA13 PCDHGB9P PCID2 PCMT1 PCNX1 PDCD1LG2 PDE4A PDE6A PDE6C PDGFC PDGFRA PDGFRL PDHA1P1 PDK2 PDP1 PDPK1 PFDN1 PFN1 PGRMC2
PHACTR3 PHF1 PHF11 PHF12 PHF14 PHF6 PHKB PHTF1 PIEZO2 PIGL PIGQ PIK3C3 PIP4K2B PKM PLA2G6 PLA2G7 PLAAT2 PLEKHA5 PLGRKT PLPPR4 PLXND1 PMAIP1 PMCH PNP POLDIP2
POLG2 PON1 PPA2 PPCDC PPP1R11 PPP2R2B-IT1 PPP2R5C PPP3CA PPP6R1 PRDM1 PRDX1 PREB PRECSIT PREP PRH1 PRKAG2 PRKCH PRKD3 PRKG2-AS1 PROCR PRPF40A PRPF40B PRRC2B PRXL2A PSEN1
PSMA3 PSMA4 PSMC3IP PSMD1 PSPC1 PTGER4 PTHLH PTK2B PTMAP5 PTPA PTPN2 PTPN22 PTRHD1 PURPL PYGB PYGL RAB30 RAB7A RAD17P1 RAD51AP1 RAD51B RANBP3L RAPGEF6 RASGEF1C RASGRP3
RBM28 RBMS1 RCAN1 RCOR3 REL REL-DT RETREG2 RETSAT RFFL RGS13 RGS6 RHEB RHOBTB3 RHOC RHOH RHOU RIN1 RLIMP3 RMRP RN7SK RN7SKP13 RN7SKP216 RN7SL172P RN7SL221P RN7SL48P
RN7SL568P RN7SL646P RN7SL68P RN7SL735P RNA5SP113 RNA5SP137 RNA5SP192 RNA5SP325 RNA5SP374 RNA5SP44 RNA5SP493 RNF135 RNF138P2 RNF186 RNF43 RNPC3 RNPEP RNU1-19P RNU2-12P RNU2-2 RNU4-1 RNU6-1011P RNU6-1014P RNU6-1081P RNU6-1088P
RNU6-1149P RNU6-165P RNU6-316P RNU6-374P RNU6-488P RNU6-571P RNU6-821P RNU6-951P RNU6-954P RNU6-971P RNU6ATAC32P RNU6ATAC4P RNU7-27P RP1 RP9 RPA3 RPL23AP55 RPL26P33 RPL29P29 RPL32P23 RPL36AP38 RPL6 RPL6P19 RPL7AP66 RPL7AP75
RPRD2 RPS12 RPS15AP3 RPS16P2 RPS27AP11 RPS27P1 RPS3AP18 RRAGAP1 RRM2 RSPO2 RTN4IP1P1 RWDD1 S100A5 SALL2 SAMSN1 SAMSN1-AS1 SANBR SAP30 SARNP SASH1 SATB1 SAXO5 SBNO1 SCAPER SCARB1
SCYL3 SDHAP4 SEC31B SEPTIN2 SEPTIN7P2 SERPINB8 SETD1A SEZ6L SFPQ SGK1 SH2D1A SIPA1L1 SIRAL2 SIRT5 SKP2 SLC12A6 SLC12A8 SLC13A4 SLC15A4 SLC16A5 SLC1A2 SLC1A3 SLC22A23 SLC25A12 SLC25A28
SLC25A32 SLC25A46 SLC26A4 SLC30A6 SLC30A6-DT SLC34A2 SLC35A1 SLC35G1 SLC38A2 SLC39A8 SLC41A2 SLC4A10 SLC4A4 SLC4A8 SLC9A9 SLCO2B1 SMAD4 SMARCA2 SMC2 SMG6 SMNP SNORD13D SNORD53 SNORD59A SNRPB
SNX5 SOCS5P5 SOX2 SOX5 SP100 SP110 SP140 SPESP1 SPG11 SPHKAP SPOCK3 SQOR SQSTM1 SRD5A3-AS1 SRFBP1 SRP72P2 SRSF2 SRSF3 SRSF7 SSBL6P SSPN SSUH2 STAT1 STAT4-AS1 STAT6
STATH STK38L STMN1 STPG1 STPG3-AS1 STRN3 STRN4 STT3A STX1A STXBP1 STXBP4 STXBP5-AS1 STYK1 SUB1 SULT6B1 SUSD4 SYCP2 SYNE2 SYNJ1 SYT1 TARS2 TAS2R40 TAS2R7 TBC1D1 TBC1D5
TBL1X TBL1XR1 TCEAL9P1 TCF7 TCF7L2 TCP11 TECR TEMN3-AS1 TENT4B TEX26-AS1 TEX48 TFIP11 TG TGFBR1 THADA THBS4 THNSL2 THOC1 THUMPD3 TIAL1 TICAM1 TJP1 TJP2 TLK1 TLK2
TLN2 TM2D1 TM4SF4 TM7SF3 TM9SF4 TMBIM4 TMBIM6 TMEM100 TMEM161B-DT TMEM183A TMEM212 TMEM229B TMEM230 TMEM243 TMEM52B TMEM63B TMEM91 TMPO TMX1 TMX3 TMX4 TNC TNFSF14 TNIP1 TNIP2
TOMM40P4 TP53 TP53BP1 TP63 TPM4 TPRG1 TPST2 TPTE2-AS1 TRG-AS1 TRIM59 TRIQK TRMT1 TRPC1 TRPC4 TTC21B TTC28-AS1 TTC38 TTLL11-IT1 TTN TWF1 UBA6-DT UBAC2 UBE2H UBE2Q1 UBE2S
UBE2V1 UNKL USP3 USP34 USP34-DT USP40 USP45 USP53 USP54 UTS2B VIT VMA12 VNN3P VOPP1 VPS28 VPS35L VWA5A VWC2L WAC WARS1P1 WBP11P1 WDR1 WDR74 WFDC11 WRAP53
WWTR1 XPO1 XYLT1 YES1 YOD1 Y_RNA Z82244.2 ZC3H4 ZCCHC14 ZDHHC13 ZDHHC20 ZEB1 ZFAS1 ZFP41 ZFP42 ZFR2 ZNF175 ZNF224 ZNF33CP ZNF385D ZNF585B ZNF687 ZNF687-AS1 ZNF771 ZSCAN16-AS1
ZSWIM5
